Organism: Homo sapiens
Source: DSigDB
Evidence: kinase inhibitor profiling, LINCS panel

Targets (45):
- BMP2K (BMP2 inducible kinase): 1.0% of control activity at 10uM
- CAMK2A (calcium/calmodulin dependent protein kinase II alpha): 4.9% of control activity at 10uM
- CAMK2D (calcium/calmodulin dependent protein kinase II delta): 7.3% of control activity at 10uM
- CAMK2G (calcium/calmodulin dependent protein kinase II gamma): 15.0% of control activity at 10uM
- CSNK2A1 (casein kinase 2 alpha 1): 13.0% of control activity at 10uM
- CSNK2A2 (casein kinase 2 alpha 2): 4.6% of control activity at 10uM
- DAPK1 (death associated protein kinase 1): 8.4% of control activity at 10uM
- DAPK2 (death associated protein kinase 2): 15.0% of control activity at 10uM
- DAPK3 (death associated protein kinase 3): 15.0% of control activity at 10uM
- FLT3 (fms related receptor tyrosine kinase 3): 1.2% of control activity at 10uM; 11.0% of control activity at 10uM; 10.0% of control activity at 10uM; 14.0% of control activity at 10uM
- JAK3 (Janus kinase 3): 10.0% of control activity at 10uM
- MAP3K1 (mitogen-activated protein kinase kinase kinase 1): 3.7% of control activity at 10uM
- MAP3K19 (mitogen-activated protein kinase kinase kinase 19): 12.0% of control activity at 10uM
- MAST1 (microtubule associated serine/threonine kinase 1): 3.1% of control activity at 10uM
- NEK2 (NIMA related kinase 2): 2.4% of control activity at 10uM
- NEK9 (NIMA related kinase 9): 10.0% of control activity at 10uM
- NUAK2 (NUAK family kinase 2): 1.2% of control activity at 10uM
- PDGFRB (platelet derived growth factor receptor beta): 9.8% of control activity at 10uM
- PIK3C2B (phosphatidylinositol-4-phosphate 3-kinase catalytic subunit type 2 beta): 14.0% of control activity at 10uM
- PIK3CB (phosphatidylinositol-4,5-bisphosphate 3-kinase catalytic subunit beta): 0.8% of control activity at 10uM
- PIK3CD (phosphatidylinositol-4,5-bisphosphate 3-kinase catalytic subunit delta): 14.0% of control activity at 10uM
- PIK3CG (phosphatidylinositol-4,5-bisphosphate 3-kinase catalytic subunit gamma): 6.4% of control activity at 10uM
- PIM1 (Pim-1 proto-oncogene, serine/threonine kinase): 3.0% of control activity at 10uM
- PIM3 (Pim-3 proto-oncogene, serine/threonine kinase): 11.0% of control activity at 10uM
- PIP4K2B (phosphatidylinositol-5-phosphate 4-kinase type 2 beta): 5.8% of control activity at 10uM
- PIP5K1A (phosphatidylinositol-4-phosphate 5-kinase type 1 alpha): 14.0% of control activity at 10uM
- PKN2 (protein kinase N2): 6.0% of control activity at 10uM
- PLK1 (polo like kinase 1): 0.1% of control activity at 10uM
- PLK2 (polo like kinase 2): 2.6% of control activity at 10uM
- PLK3 (polo like kinase 3): 3.6% of control activity at 10uM
- PRKCE (protein kinase C epsilon): 3.9% of control activity at 10uM
- PRKD3 (protein kinase D3): 12.0% of control activity at 10uM
- RIOK1 (RIO kinase 1): 4.4% of control activity at 10uM
- RIOK3 (RIO kinase 3): 6.6% of control activity at 10uM
- ROCK1 (Rho associated coiled-coil containing protein kinase 1): 7.9% of control activity at 10uM
- RPS6KA2 (ribosomal protein S6 kinase A2): 4.0% of control activity at 10uM
- RPS6KA3 (ribosomal protein S6 kinase A3): 0.5% of control activity at 10uM
- RPS6KA4 (ribosomal protein S6 kinase A4): 0.6% of control activity at 10uM
- RPS6KA6 (ribosomal protein S6 kinase A6): 0.6% of control activity at 10uM
- SLK (STE20 like kinase): 0.3% of control activity at 10uM
- SRPK3 (SRSF protein kinase 3): 9.6% of control activity at 10uM
- STK10 (serine/threonine kinase 10): 0.0% of control activity at 10uM
- STK39 (serine/threonine kinase 39): 11.0% of control activity at 10uM
- TAOK1 (TAO kinase 1): 14.0% of control activity at 10uM
- ULK2 (unc-51 like autophagy activating kinase 2): 11.0% of control activity at 10uM

Compound: GSK461364
